Villin/Gelsolin
Homo sapiens, Harmonizome dataset InterPro Predicted Protein Domain Annotations

Link: https://www.ebi.ac.uk/interpro/entry/IPR007122
Set type: protein domain
Association: protein-protein domain associations by sequence similarity to domain signatures
Measurement: association by computational motif search

Genes (8):
- SVIL (supervillin)
- VIL1 (villin 1)
- VILL (villin like)
- FLII (FLII actin remodeling protein)
- CAPG (capping actin protein, gelsolin like)
- AVIL (advillin)
- SCIN (scinderin)
- GSN (gelsolin)
